GO term: RNA 2'-O-methyltransferase activity
Species: Rattus norvegicus
Database: Gene Ontology annotations
Description: Catalysis of the reaction: S-adenosyl-L-methionine + RNA = S-adenosyl-L-homocysteine + RNA containing 2'-O-methylribonucleotide.
Identifier: GO:0062105
Parent terms: is a O-methyltransferase activity; is a RNA methyltransferase activity
Child terms with annotated genes: rRNA (uridine-2'-O-ribose)-methyltransferase activity (2); rRNA (guanosine-2'-O-ribose)-methyltransferase activity (2); small RNA 2'-O-ribose methyltransferase activity (3)
Aspect: molecular function
Evidence codes: IEA electronic annotation; ISO sequence orthology; ISS sequence or structural similarity

Genes annotated directly (3):
- Fbl (fibrillarin rRNA 2'-O-methyltransferase): enables, IEA
- Ftsj3 (FtsJ RNA 2'-O-methyltransferase 3): enables, ISS; IEA; ISO
- Fbll1 (fibrillarin like rRNA 2'-O-methyltransferase 1): enables, IEA; ISO

Further genes annotated to more specific terms (5):
Bcdin3d, Henmt1, Mrm1, Mrm2, Mrm3
